Alouatta caraya: curated Gene Ontology annotations
Source: UniProt-GOA
Evidence codes: ISS sequence or structural similarity

Golgi cisterna (cellular component, GO:0031985)
- GGTA1 (N-acetyllactosaminide alpha-1,3-galactosyltransferase): located in, ISS

plasma membrane (cellular component, GO:0005886)
- MC1R (Melanocyte-stimulating hormone receptor): located in, ISS

glycoprotein biosynthetic process (biological process, GO:0009101)
- FUT1 (Galactoside alpha-(1,2)-fucosyltransferase 1): involved in, ISS

olfactory bulb development (biological process, GO:0021772)
- FUT1: involved in, ISS

positive regulation of cell-matrix adhesion (biological process, GO:0001954)
- FUT1: involved in, ISS

positive regulation of endothelial cell migration (biological process, GO:0010595)
- FUT1: involved in, ISS

positive regulation of endothelial cell-matrix adhesion (biological process, GO:1904906)
- FUT1: involved in, ISS

positive regulation of sprouting angiogenesis (biological process, GO:1903672)
- FUT1: involved in, ISS

N-acetyllactosaminide 3-alpha-galactosyltransferase activity (molecular function, GO:0047276)
- GGTA1: enables, ISS

alpha-(1,2)-fucosyltransferase activity (molecular function, GO:0031127)
- FUT1: enables, ISS
